Set: STAT3 Facilitates the Function of Treg Cells and Cancer Progression
Species: Homo sapiens
Database: Enrichr library Elsevier Pathway Collection
Set type: genes taking part in a curated pathway
Resource: http://www.transgene.ru/disease-pathways/

Genes (13):
CD28, FOXP3, IL10, IL10RA, IL10RB, IL23A, IL23R, JAK1, JAK2, STAT3, STAT5A, TGFB1, TYK2
